# PMC5253685-ncomms14122-s9.xlsx-1 3 Fold down-TargetID

Organism: Homo sapiens
Source: Enrichr library Rummagene signatures
Set type: gene sets mined from supplementary tables of open-access papers
Resource: https://rummagene.com/

Labelled down (886):
TOP1MT, CDC42EP4, SNRPB, MIEF1, MRPS17, PIM2, MEF2C, FBXW11, CCT3, POLA1, TIA1, AUH, TAF5L, RUMY2, LSM14A, ARL5A, ALG10B, LDAF1, LMAN2L, SNX6, RPL13A, FRMD5, RPS15A, GGA3, KLHL36,
KCTD5, EMC6, PMEPA1, CIPC, CPOX, FZD4, PECR, PNISR, TROAP, TUBB4B, POLR2L, PTBP1, STARD7, SNTB1, PHACTR3, NUP37, CCNA2, CDKN2B, ODF2L, NEXN, WRAP53, NSDHL, CCDC14, MELK, CFL2,
BMS1, CALML4, SLC25A25, ADCK2, SETD3, RUNX1, TRAPPC3, NME1-NME2, AIFM1, AP5M1, SNRNP40, TMEM131L, PLPP6, HOXC8, CCDC77, RAE1, BLVRA, ZWILCH, EIF1AY, TFIP11, MYO19, B4GALT3, UPF1, SNRPD3, HMMR,
CDC25A, NME2P1, MCM3, GCSAM, PRCC, ANKRD1, PSEN2, MCM8, TMEM138, HSPA4, SRP72, ABR, SLC37A4, CARS2, JMJD6, SRP9, SURF2, RCC1L, WDR4, H4C4, MRPL21, FBL, POLA2, TEX10, H2AC25,
NAPB, CLIP4, TPX2, MTHFD1, F8A2, HAUS7, NAT9, EIF4H, PVR, TBCCD1, GEMIN4, CHD4, FAM86B1, CENPM, EIF2A, DDX18, LETM1, ANKRD39, SPA17, PPM1F, ZZEF1, FDFT1, DHX34, DHX37, WWC1,
AHCY, MAPK6, MRPL9, UBE3A, LAMTOR2, SWAP70, CKAP2L, KIF2C, HMGB3, RUVBL1, IL33R, PIAS3, FNIP1, DDX54, NCAPD3, RPS21, TOMM20, RPS9, AP2B1, AAMP, FDX2, NSMCE2, MND1, SLC6A8, CEP85,
RPS3, HABP4, CLDND2, AURKA, SCD, PDCD4, ANO1, GPR180, ELOA, CHCHD4, ACYP1, PSMC3, LRWD1, UBA52, FNBP1, HNRNPH2, RANBP1, RBM3, EIF5B, CDK5RAP2, KIF4B, CNIH4, NOP53, ACTR5, POLE3,
H4C3, EIF3L, MAP3K14, TFDP2, PFDN2, MT1X, ATG4B, CNIH1, GPATCH4, APEX1, PSMB2, WASH4P, CAT, POLG, E2F1, HNRNPM, ASB1, DDX55, NUDC, AIMP2, PITPNA, CENPN, AGPAT2, GLO1, L2HGDH,
METTL1, ZNF280C, INPP1, PIK3C2B, DNAJC25-GNG10, SDC4, FAM24B, CREG1, PXDN, NCBP1, EEF2KMT, DENND6A, DIABLO, QSOX2, SPEN, CCP110, PSPH, ELOVL1, NEMP1, FAM53C, DCUN1D5, ZBED4, ZDHHC6, CD59, NSMF,
SNX15, NUDT3, MMAB, KLHL9, FAM168B, DCAF7, NOL12, CEP135, ZWINT, POLR3K, MICA, IFT52, CHKA, CERS6, GDF15, PGS1, PPP3CB, DDX31, POC1A, STIM2, RABEPK, VPS33A, LSM3, TFAM, ZNF707,
GCSH, FANCI, H4C6, SLC35B4, POLB, DHX9, ELAVL1, YWHAQ, H4C16, TENT5C, EIF4EBP1, PTTG2, HSD17B2, TTC13, KIFC1, USP7, MGST1, UBE2T, WASH3P, RAB35, PTGFRN, ACAT2, UBE3C, THYN1, RPLP0P6,
CMTM7, VPS25, PRPS1, H4C2, PHB1, MGAT4A, FARSA, CS, PPAT, WFDC3, POLR1G, SRSF10, CNNM3, RRP1, NXF1, TAF8, URB2, ACOT2, PDRG1, ASCC2, SLC22A5, DSCC1, ALG3, CSNK1E, E2F5,
DCK, SQLE, IP6K2, PER3, EPAS1, CDC25B, H4C1, RRP8, ZNF395, BTBD7, SLC11A2, EEPD1, PDCL3, ZMYND19, FGFRL1, F8A3, POGLUT1, SSRP1, AQR, PDE9A, DUSP1, PSMD8, HES1, SLC45A3, ZDHHC4,
PLEKHA2, SLC71A1, FAM3C, EBPL, ALG10, RPL4, ITPA, PRC1, RUMY1, SNRNP35, POP1, SPNS1, TMC6, CTTN, CDH7, SDHC, STK38, RPL9, GATD1, RBBP4, DYNC1I1, MT2A, RUMY3, MRM3, THOC3,
RRS1, TMEM156, MCM4, THBS1, PLD6, DUT, DCPS, CDCA4, HNRNPA3, TRNP1, NCAPG2, PPP1R15A, RNF144B, CENPB, TIMM44, SUGP1, POLR3H, SPAG7, ATP6V1C1, SERBP1, TOMM40, BRMS1, IL18R1, ADRB2, SLIT2,
SNX8, FLVCR2, NME2, INTS10, ECHDC2, S100A2, MRPL23, CILK1, AARSD1, MSMO1, NTMT1, SLC25A17, ECI1, MRPS18A, SAMM50, PIAS4, RPL29, PPIE, GINS3, WASH2P, DEF8, LRPAP1, HNRNPA1, LMNA, DUSP2,
UBE2E1, RAB2B, HES2, INSIG1, HAUS4, KRT18, SURF6, TPST1, GAD1, RPS24, PPID, SNTB2, RDH10, PPM1H, FASTKD5, KIF20B, ARIH2, PLEKHO1, TMEM186, NVL, SLBP, CSNK1A1, DPH3P1, CCT2, TSR2,
ZNF317, SH3PXD2A, DERL2, ZNF296, SERTAD4, COMMD8, MAP2K3, GLE1, RBM4, CASP3, AHNAK, MRPL35, RBM28, CENPA, BRWD1, RPL32, IL13RA1, SKP2, AMMECR1, TAF15, KCNJ2, ATAD2, DEPDC1, SEMA5A, ZBTB44,
RBM14-RBM4, TMEM53, RPA2, CFL1, MAP4K5, CDCA8, BTF3, KDM1A, HNRNPA1L2, AP3M1, MRPL37, LRRC23, AKAP12, ERBB3, LHX6, ZMAT5, RPS2, RPL8, PLAGL2, HSPD1, CLDN12, VIRMA, RPL34, RRM1, TNFRSF21,
EIF1AX, PSMD10, MRTO4, CDKN2D, RPLP0, ICMT, CDC23, H2AC8, TGM2, RPL7L1, RPS7, NOP16, CUX1, POLR2A, ELL, GNL3L, ZFP36L2, NUBP1, RPL13, H4C9, SIK1, MIER1, PAIP2, FAM86B2, COA4,
LCMT1, ASF1B, DEPDC1B, NUP85, POLR1E, RNF41, LONP2, POLQ, TSFM, CTSH, VPS16, RUMY4, TRAPPC2L, H4C12, WASH6P, GSTZ1, TBX21, NME1, GLMN, TTL, RFWD3, KLF12, SNX27, MEX3A, PEX2,
AEN, EXOSC5, TMTC3, POLR3F, SNAPC4, DBT, SERTAD2, TIMM10, MRPL22, RPL6, H4C14, FRMD8, CSTF1, SLC45A4, FRMD8P1, XPO6, SELENOI, PTPRR, ST3GAL3, EMILIN2, RBMX, FEM1A, TARBP2, TOP2A, SMIM11,
FEN1, RAD21, GFOD2, ENDOG, NCAPG, PLAC8, PRR11, PSMD4, RBM14, GPN1, PLOD2, TMEM87A, SOCS3, NCLN, CSNK1G1, FOXQ1, KIF20A, PMAIP1, RPL36, PLK4, AFMID, TOMM22, GTF2IRD2B, THUMPD1, CBX7,
FASTKD4, ARL6IP1, TRIM33, TXNRD2, PCBP2, PTTG1, ATG16L1, MVD, INCENP, HINFP, HIC2, VEGFA, FNBP1L, QRICH1, KIF23, PQBP1, WDR26, KLHL5, EIF3CL, OSBPL3, DNAJC25, TOM1L2, ZNHIT6, STX6, BCL2L12,
SNRPF, GPRC5C, CHCHD6, ACOT1, CPSF2, SF3A3, KIAA0586, MAPRE1, RTEL1, SLC5A6, MECOM, PRAG1, EZH2, TPM3, BAG3, LAMP2, PRKDC, SAFB, GIGYF2, FDPS, CCDC12, CSTF3, SPDL1, PTGES3L-AARSD1, XKR8,
RALGDS, CRK, TRMT1, ATP5MC1, RPL17, MICB, WDR74, GMEB2, CDKN2A, HACD3, PRSS23, H2AC4, DYNLRB1, SLC25A19, TBC1D16, MYOF, UQCR11, TSSC4, WDR46, GALE, H4C5, PRR3, XRN2, MIDN, CKS2,
NARF, CCND1, PBX2, TMEM43, DPP7, KLHL8, SUN2, DDX19B, GNL2, H4C13, SLC3A2, PGM2L1, TPTEP2-CSNK1E, POLR1D, REXO4, H4C11, KRT7, EBP, TFB1M, WASHC1, ATG7, RPL28, FAM117B, EIF3C, ZMYND11,
BYSL, UBIAD1, TKT, GTPBP6, CDC42, XPR1, MKNK2, CXADR, IDH3B, PHLDA1, NUP50, IGSF3, HNRNPAB, EXO1, FGD3, RPS4X, CLK3, RPS19BP1, FBLN1, R3HDM1, GTF2IRD2, H4C8, VPS37B, ZW10, STMN1,
EEF1B2, CDCA5, UBE2Q1, PRICKLE1, SUZ12, SLC25A24, TOP1, PAM16, USP12, COQ10A, MRPS7, DNAJC9, SACK1D, MCM6, HNRNPA1L3, ZMAT2, FCHSD2, H4C15, AXL, CDC45, NSFL1C, MCM2, MCL1, TMUB2, SNAPC1,
RPRD1A, KPNA2, PUF60, FASN, PBK, TMEM115, TUBB, H2BC11, MIPOL1, CMPK1, IFRD2, F8A1, RNPEP, SS18, NIN, PPP1R8, YAP1, SDHAF1, SAE1, PTGES, CCDC28B, ZNF784, PGAM5, FIZ1, HOXA9,
RPS15, KIF4A, MRM2, PEA15, RAD54B, CCNB2, CEP55, GSDMA, NHP2, TDG, GATB, PTTG3P, AFAP1, DHCR24, POLR3G, POLR2D, FKBP4, GAR1, MCM7, XRCC6, MYH9, AVPI1, NOP2, POLE2, UIMC1,
CAB39L, HJURP, ARL4A, RRM2, LRPPRC, TENT4B, EBNA1BP2, FXR1, CRY2, PDXK, GNG10, EDC4, PIGM, SLC25A26, OSR1, TRIB2, DICER1, RNPS1, NOP56, CABP7, B9D2, MTX3, CEMIP2, POFUT2, NT5C3B,
DRG1, MRPS9, SEC22C, TRIP13, TCERG1, ADK, BIRC5, ANKRD28, SMAGP, CCT7, RBFOX2, PCLAF, TJAP1, KRAS, ZNF174, NIPA1, UBE2I, UBE2C, ZNF652, DYNC1H1, FAF2, MARS2, ATXN1L, KIF22, LYZ,
ADSL, IDH3A, LYAR, TRAP1, HMGCR, NPM3, AADAT, OVOL2, COQ3, CSDE1, LYRM1, PDCD2, MEF2D, TIMCC, KRT80, HIF1AN, ATXN1, HNRNPUL1, AURKB, PKP4, RNF44, DPH3, ALKBH1, EIF4G2, NTNG1,
DECR2, SLC9A6, RPL14, PTCD1, NUAK1, EIF2B5, SAMD5, KHSRP, SPAST, RFC3, RPUSD3, DPY30, COPS6, BRI3BP, EIF4A1, DPP3, TYW1, MCTP1, MRI1, GLS, NGRN, TYW1B, FAM24A, NEK2, ARHGAP19,
BCS1L, LMNB1, CDC20, SCPEP1, EIF4EBP2, ATF5, CTU1, DNLZ, FTSJ3, TEAD4, PIH1D1

Study: PMC5253685
